Organism: Homo sapiens
Source: KEA3, GTEx.coexp library
Content: genes co-expressed with the kinase across GTEx samples

Co-expressed genes (300):
AIFM1, NUDT13, ECI2, SLC25A3, TIMM29, PRKAG1, TIMM17B, CHMP2A, TADA2B, ZXDC, ZNF784, PPIF, MAP2K3, LPCAT3, ZDHHC12, PAM16, MRPS24, NME6, NQO2, TAF12, MPND, MRPL4, COMMD1, SFXN4, ZNF524,
POLR2J, GRPEL1, MLYCD, MRPL10, BCL2L12, TWF2, CS, ZNF622, RNF113A, HSD17B8, PRADC1, LAMTOR2, MED11, MTIF2, NDUFB10, BORCS6, COQ5, MLX, NDUFA9, MRPL37, RP9, MACROD1, NDUFS6, ZDHHC24, TIRAP,
RTN4IP1, PSMD13, ZBTB42, ZNRD2, TBC1D7, ABCB7, TIGD5, FLAD1, SMUG1, ST6GALNAC4, DECR1, ECSIT, EEFSEC, GALK1, PREB, ZNF581, LYSET, SMIM26, MALSU1, MRPL22, TOMM40L, DHRS4, NOP10, CIAO1, MRPL58,
IDH2, TMEM203, FITM1, MRPL16, DNAJB12, WDR45, MRPS27, MAPKAPK3, IMP4, DYM, PLGRKT, CLPP, ZNF672, TMEM179B, BOLA1, TMEM187, SNF8, ACSF3, GEMIN7, TFB2M, TMEM161A, MRPL11, SLC35A4, MRPL2, UQCC3,
POLR1H, DHRS7B, NUBP2, MAPKAPK2, TCEA3, POLDIP2, IMPA2, UQCRFS1, URM1, MIMS1, SLC49A4, SPPL2A, DPH5, MRPL23, PRELID1, JAGN1, VPS26C, BCKDHA, RAMAC, RNF181, MMADHC, NUDT22, TMEM186, OXA1L, ATPAF2,
SDHAF3, SPSB3, COX10, MRPS12, ALG3, CTDNEP1, GET4, STOML2, BRI3, SARS2, HDHD5, CHCHD5, DHRSX, TMLHE, DLST, MPV17L2, DMAC2, ECH1, CYREN, UXT, OXSM, NSUN5, GUCD1, POLD4, NKIRAS2,
CCDC22, DHRS4L2, PCYT1A, ZMAT5, GYS1, NFYC, MRPL12, BRMS1, TMUB1, PMF1, EIF4EBP1, PMPCA, SDHB, ACAT1, CSTF1, ARAF, ALG12, TRMT2B, SF3B5, CRADD, MCEE, FAM89B, HSD17B10, MED20, ECI1,
VPS25, MRPL54, HIGD2A, SURF1, SLC25A26, MRPS9, MAIP1, COQ2, LITATS1, MRPL38, MYL12A, EMC6, RRP36, HDDC3, MTMR14, DAP3, MRPS7, MRPL15, NMNAT1, RILP, FXN, ZNF865, EXOSC5, EIF4EBP3, MRPS16,
MRPS2, ETFA, PUSL1, IBA57, TMEM69, ATG4A, NOA1, PRICKLE3, SDHC, MRPS18B, LENG1, IMMT, FBXO6, PSMD9, SDHAF2, WDR83OS, CYC1, HDAC3, MRPL24, DDT, ZNF586, ENDOG, HINT2, HCCS, PUS3,
VWA8, UBE2F, UQCRC1, TMEM11, MRPS22, TMED1, BACC1, MTFP1, ZNF787, PCGF1, TRPT1, NDUFV2, EIF3K, SNHG16, MRPL46, LACTB, NUDT19, SWSAP1, TMEM223, ATP5MC2, MUL1, MRM3, ALKBH1, RPP25L, FKBPL,
SCAMP3, CHMP6, RFC2, PCBD2, MRPS18A, DDX28, TACO1, INTS5, RNPEPL1, CDC26, FASTKD4, APBA3, FARS2, SLC25A11, SLC25A20, NFKBIL1, ETFDH, MDH2, ATP5F1D, PHB2, CLUH, ATP5F1C, RAF1, HADHA, UBL4A,
COQ6, MRPS34, C6orf47, TANGO2, ESRRA, SAMM50, LSM12, CHCHD1, BZW2, DNASE1L1, IFRD2, PLIN5, NDUFB11, PEX7, MRPL44, FH, NUBP1, RAB1B, CMC1, GPATCH3, TMEM143, DLD, ZNF282, GNG5, EXOSC1

Kinase: BCKDK (branched chain keto acid dehydrogenase kinase)
